riboflavin synthase activity
Pseudomonas aeruginosa PAO1, Gene Ontology annotations

Catalysis of the reaction: 2 6,7-dimethyl-8-(1-D-ribityl)lumazine + H+ = 5-amino-6-(D-ribitylamino)uracil + riboflavin.

Identifier: GO:0004746
Synonyms: vitamin B2 synthase activity
Parent terms: is a transferase activity, transferring alkyl or aryl (other than methyl) groups
Aspect: molecular function
Evidence codes: IBA biological aspect of ancestor; IEA electronic annotation

Genes annotated directly (1):
- ribC (riboflavin synthase subunit alpha): enables, IEA; IBA
